# Viral hepatitis, type G

Organism: Homo sapiens
Source: DisGeNET, all sources
Class: Disease or Syndrome

Score below 0.1, mostly text-mined (11):
- GPT (glutamic--pyruvic transaminase)
- UBE2B (ubiquitin conjugating enzyme E2 B)
- ERVK-6 (endogenous retrovirus group K member 6, envelope)
- ERVK-32 (endogenous retrovirus group K member 32, envelope)
- EXT1 (exostosin glycosyltransferase 1)
- GGTLC1 (gamma-glutamyltransferase light chain 1)
- LOC102724197 (inactive glutathione hydrolase 2)
- SERPING1 (serpin family G member 1)
- LEP (leptin)
- RAF1 (Raf-1 proto-oncogene, serine/threonine kinase)
- REXO1L1P (REXO1 like 1, pseudogene)

UMLS: C0814152
